Relations of Homo sapiens ZNF622 in curated interaction databases, through Pathway Commons

ZNF622 interacts with AHR (BioGRID) [PMID 33961781]; APP (BioGRID) [PMID 21244100, 21832049]; ATG16L1 (BioGRID) [PMID 37689310]; ATP5PB (BioGRID) [PMID 33961781]; ATP6V1D (BioGRID) [PMID 35831314]; AXL (IntAct/BioGRID) [PMID 35384245]; BEND7 (IntAct/BioGRID) [PMID 32296183]; BMP4 (BioGRID) [PMID 27684187]; BRIX1 (BioGRID) [PMID 24778252]; C1orf35 (BioGRID) [PMID 24778252]; CAVIN1 (IntAct/BioGRID) [PMID 28514442, 33961781]; CCDC102B (IntAct/BioGRID) [PMID 28514442]; CCL8 (IntAct) [PMID 33179750]; CDC42 (BioGRID) [PMID 31478661]; CEP128 (IntAct/BioGRID) [PMID 26638075]; CFTR (IntAct) [PMID 36012204]; CGAS (BioGRID) [PMID 30471916]; CHD3 (BioGRID) [PMID 28977666]; CHD4 (BioGRID) [PMID 28977666]; CKAP4 (BioGRID) [PMID 34079125]; CNTRL (IntAct/BioGRID) [PMID 26638075]; CXCR6 (BioGRID) [PMID 24778252]; DCAF4 (BioGRID) [PMID 37689310]; DCTN1 (IntAct/BioGRID) [PMID 26638075, 34079125]; DDRGK1 (BioGRID) [PMID 32807901].
ZNF622 interacts with DNAJC1 (BioGRID) [PMID 33957083]; DNAJC2 (BioGRID) [PMID 33957083]; DNAJC21 (BioGRID) [PMID 24778252]; EBNA1BP2 (BioGRID) [PMID 24778252]; EFTUD2 (BioGRID) [PMID 22939629, 28515276]; EIF2B4 (BioGRID) [PMID 26344197]; EIF3E (IntAct/BioGRID) [PMID 26496610]; EIF6 (BioGRID) [PMID 24778252, 34079125]; ERBB2 (IntAct/BioGRID) [PMID 26496610]; ESR1 (IntAct/BioGRID) [PMID 31527615]; EZR (BioGRID) [PMID 33961781]; FAM20C (BioGRID) [PMID 32149426]; FAM24B (BioGRID) [PMID 33961781]; FLT3 (IntAct/BioGRID) [PMID 35384245]; FMR1 (IntAct) [PMID 32525608]; FOS (IntAct) [PMID 20195357]; FTL (BioGRID) [PMID 33961781]; FTSJ3 (BioGRID) [PMID 24778252]; FZR1 (BioGRID) [PMID 33306668]; G6PD (BioGRID) [PMID 22863883]; GARS1 (BioGRID) [PMID 33961781]; GLA (BioGRID) [PMID 22863883]; HECTD1 (BioGRID) [PMID 24778252, 29511261, 33711283]; HERC2 (BioGRID) [PMID 29511261]; HIF1AN (IntAct/BioGRID) [PMID 26972000].
ZNF622 interacts with HMGB2 (IntAct/BioGRID) [PMID 29721183]; HNRNPU (IntAct/BioGRID) [PMID 26496610]; HSCB (IntAct/BioGRID) [PMID 28380382]; IL17A (IntAct) [PMID 33179750]; IL20 (IntAct) [PMID 33179750]; KCNJ2 (IntAct) [PMID 32541000]; KRR1 (BioGRID) [PMID 24778252]; LCA5 (IntAct/BioGRID) [PMID 26638075]; LRRC59 (BioGRID) [PMID 34079125]; LRRK2 (IntAct) [PMID 31046837]; LSG1 (BioGRID) [PMID 24778252]; MACROH2A1 (IntAct/BioGRID) [PMID 32296183]; MAP3K5 (IntAct) [PMID 21771788]; MAP4K2 (BioGRID) [PMID 32640226]; MELK (BioGRID/HPRD) [PMID 11802789]; MRTO4 (BioGRID) [PMID 26344197]; MYBL2 (BioGRID/HPRD) [PMID 12645566]; NAA40 (BioGRID) [PMID 33916271]; NEMF (BioGRID) [PMID 24778252]; NMD3 (BioGRID) [PMID 24778252]; NOC3L (BioGRID) [PMID 24778252]; NPEPPS (BioGRID) [PMID 22863883]; NPM1 (IntAct/BioGRID) [PMID 26496610, 35271311]; OAS3 (IntAct/BioGRID) [PMID 21903422, 30833792]; OGT (BioGRID) [PMID 32994395].
ZNF622 interacts with P2RY6 (IntAct/BioGRID) [PMID 30833792]; PAXIP1 (BioGRID) [PMID 22990118]; PCBP1 (BioGRID) [PMID 27684187]; PCDHA9 (BioGRID) [PMID 33961781]; PIPSL (BioGRID) [PMID 33961781]; PLEKHA4 (BioGRID) [PMID 31091453]; POP1 (BioGRID) [PMID 24778252]; PPP1R2 (BioGRID) [PMID 22863883]; PRKN (BioGRID) [PMID 33305682, 35256949, 35509820]; PRPF31 (IntAct/BioGRID) [PMID 28514442, 33961781]; PSPC1 (BioGRID) [PMID 35271311]; PTPN1 (BioGRID) [PMID 32877691]; PYHIN1 (BioGRID) [PMID 28077445]; RACK1 (BioGRID) [PMID 35271311]; RARA (BioGRID) [PMID 26496610, 35271311]; RBM28 (BioGRID) [PMID 22939629]; RBM42 (BioGRID) [PMID 35271311]; RBM8A (BioGRID) [PMID 35271311]; RDX (BioGRID) [PMID 33961781]; RHOV (BioGRID) [PMID 31871319]; RIGI (BioGRID) [PMID 32513696]; RNF123 (BioGRID) [PMID 29676528]; RPL10 (IntAct/BioGRID) [PMID 26496610]; RPL11 (BioGRID) [PMID 35271311]; RPL23AP32 (BioGRID) [PMID 33961781].
ZNF622 interacts with RPL5 (BioGRID) [PMID 35271311]; RPS16 (BioGRID) [PMID 35271311]; SCLY (BioGRID) [PMID 22863883]; SEC61B (BioGRID) [PMID 34079125]; SRP14 (BioGRID) [PMID 33961781]; SRP68 (BioGRID) [PMID 35271311]; SRP72 (BioGRID) [PMID 35271311]; SRP9 (BioGRID) [PMID 35271311]; SRPK3 (BioGRID) [PMID 33961781]; STAU1 (BioGRID) [PMID 24778252, 36232890]; STIM1 (BioGRID) [PMID 34079125]; TIPARP (BioGRID) [PMID 35439318]; TMED5 (BioGRID) [PMID 33961781]; TMPO (BioGRID) [PMID 34079125]; TRIM28 (BioGRID) [PMID 29955894]; TRIM67 (BioGRID) [PMID 36215168]; TUBB4B (BioGRID) [PMID 33961781]; UBFD1 (BioGRID) [PMID 22863883]; UBR5 (BioGRID) [PMID 31365120]; UFL1 (BioGRID) [PMID 24778252]; UNC45A (BioGRID) [PMID 33961781]; WDR33 (BioGRID) [PMID 22939629]; WDR5 (BioGRID) [PMID 33022573]; WWP2 (BioGRID) [PMID 31048545]; YAF2 (IntAct/BioGRID) [PMID 28514442, 33961781].
ZNF622 interacts with ZNF330 (BioGRID) [PMID 34079125]; ZRANB1 (BioGRID) [PMID 35944360].